Compound: WAY-380433
Species: Homo sapiens
Database: Probes & Drugs

Targets (5):
- ALDH1A1 (aldehyde dehydrogenase 1 family member A1): biochemical pActivity 4.55
- HPGD (15-hydroxyprostaglandin dehydrogenase): biochemical pActivity 4.4
- MAPT (microtubule associated protein tau): biochemical pActivity 4.65
- POLB (DNA polymerase beta): biochemical pActivity 4.1
- FTL (ferritin light chain): biochemical pActivity 4.45
